PLEKHF2 (Homo sapiens): relations recorded in curated interaction databases

PLEKHF2 interacts with ABCG4 (IntAct/BioGRID) [PMID 32296183]; ACY3 (IntAct/BioGRID) [PMID 25416956, 31515488]; ADAP1 (IntAct/BioGRID) [PMID 32296183]; AIDA (IntAct/BioGRID) [PMID 21516116]; AIMP2 (IntAct/BioGRID) [PMID 25416956]; ANO9 (IntAct/BioGRID) [PMID 32296183]; AP1B1 (BioGRID) [PMID 35831314]; AP2M1 (BioGRID) [PMID 35831314]; APP (BioGRID) [PMID 21832049]; APPL1 (IntAct/BioGRID) [PMID 19060904]; ARID4B (IntAct/BioGRID) [PMID 32296183]; ARL14EP (BioGRID) [PMID 21516116]; ASPH (IntAct/BioGRID) [PMID 32296183]; BARHL2 (IntAct/BioGRID) [PMID 32296183]; BCAS2 (IntAct/BioGRID) [PMID 32296183]; BCAS3 (IntAct/BioGRID) [PMID 32296183]; BCAS4 (BioGRID) [PMID 32296183]; BEND7 (IntAct/BioGRID) [PMID 19060904]; BLOC1S6 (IntAct/BioGRID/HPRD) [PMID 16189514, 32296183]; BOD1 (IntAct/BioGRID) [PMID 32296183]; BRD7 (IntAct/BioGRID) [PMID 32296183]; BSCL2 (IntAct/BioGRID) [PMID 25416956]; C1orf35 (IntAct/BioGRID) [PMID 32296183]; C3 (IntAct/BioGRID) [PMID 32296183]; CAVIN2 (IntAct/BioGRID/HPRD) [PMID 16189514].
PLEKHF2 interacts with CBX8 (IntAct/BioGRID) [PMID 32296183]; CCDC146 (IntAct/BioGRID) [PMID 32296183]; CCDC172 (IntAct/BioGRID) [PMID 21516116]; CCDC25 (IntAct/BioGRID) [PMID 32296183]; CCDC85B (IntAct/BioGRID/HPRD) [PMID 16189514]; CDC20B (IntAct/BioGRID) [PMID 32296183]; CEP44 (IntAct/BioGRID) [PMID 25416956]; CERK (IntAct/BioGRID) [PMID 32296183]; CGGBP1 (IntAct/BioGRID) [PMID 21516116]; CHCHD2 (IntAct/BioGRID) [PMID 32296183]; CHIC2 (IntAct/BioGRID/HPRD) [PMID 16189514, 19060904]; COX5B (IntAct/BioGRID) [PMID 32296183]; CRYBA1 (IntAct/BioGRID) [PMID 32296183]; CUL2 (BioGRID) [PMID 35831314]; DAZAP2 (IntAct/BioGRID) [PMID 32296183]; DMRT3 (IntAct/BioGRID) [PMID 32296183]; DNAAF11 (IntAct/BioGRID) [PMID 32296183]; DOCK2 (IntAct/BioGRID) [PMID 32296183]; DOCK3 (IntAct/BioGRID) [PMID 32296183]; DPPA4 (IntAct/BioGRID) [PMID 21516116]; DPYSL2 (BioGRID) [PMID 35831314]; DRAP1 (IntAct/BioGRID) [PMID 21516116]; DTX2 (IntAct/BioGRID) [PMID 25416956]; DUSP4 (IntAct/BioGRID) [PMID 32296183]; DUT (IntAct/BioGRID) [PMID 19060904].
PLEKHF2 interacts with EEF1E1 (BioGRID) [PMID 35831314]; EIF3C (IntAct/BioGRID) [PMID 32296183]; ELAVL1 (BioGRID) [PMID 19322201]; EML2 (IntAct/BioGRID) [PMID 32296183]; ENG (IntAct/BioGRID) [PMID 31540324]; EXOC7 (IntAct/BioGRID) [PMID 32296183]; FAH (IntAct/BioGRID) [PMID 32296183]; FBXO28 (IntAct/BioGRID) [PMID 25416956, 32296183]; FBXW5 (IntAct/BioGRID) [PMID 32296183]; FGF13 (IntAct/BioGRID) [PMID 32296183]; FHL3 (IntAct/BioGRID) [PMID 25416956]; FLNA (IntAct/BioGRID) [PMID 32296183]; FRMD8 (IntAct/BioGRID) [PMID 25416956, 32296183]; GAGE12F (IntAct/BioGRID) [PMID 32296183]; GAGE12G (IntAct/BioGRID) [PMID 32296183]; GAGE12I (IntAct/BioGRID) [PMID 32296183]; GAGE2D (BioGRID) [PMID 32296183]; GAGE7 (BioGRID) [PMID 32296183]; GAGE8 (BioGRID) [PMID 32296183]; GEM (IntAct/BioGRID) [PMID 32296183]; GFER (IntAct/BioGRID) [PMID 25416956]; GLUL (IntAct/BioGRID/HPRD) [PMID 16189514]; GNMT (IntAct/BioGRID/HPRD) [PMID 16189514]; GPBP1 (IntAct/BioGRID) [PMID 25416956]; GPBP1L1 (IntAct/BioGRID/HPRD) [PMID 16189514].
PLEKHF2 interacts with GRAMD4 (IntAct/BioGRID) [PMID 32296183]; GSTM3 (BioGRID) [PMID 35831314]; GTPBP2 (IntAct/BioGRID) [PMID 32296183]; HEBP2 (IntAct/BioGRID) [PMID 32296183]; HSPA6 (BioGRID) [PMID 35831314]; HSPB7 (IntAct/BioGRID) [PMID 25416956, 32296183]; INO80 (IntAct/BioGRID) [PMID 32296183]; KARS1 (BioGRID) [PMID 35831314]; KCNAB3 (IntAct/BioGRID) [PMID 32296183]; KCNJ5-AS1 (IntAct/BioGRID) [PMID 32296183]; KHDC3L (IntAct) [PMID 32296183]; KRTAP10-10 (IntAct/BioGRID) [PMID 32296183]; KRTAP5-4 (IntAct/BioGRID) [PMID 32296183]; L3MBTL3 (IntAct/BioGRID) [PMID 25416956, 32296183]; LARS1 (BioGRID) [PMID 35831314]; LDOC1 (IntAct/BioGRID) [PMID 19060904, 32296183]; MAGI2 (IntAct/BioGRID) [PMID 32296183]; MAP2K1 (IntAct/BioGRID) [PMID 32296183]; MARS1 (BioGRID) [PMID 35831314]; MAX (IntAct/BioGRID/HPRD) [PMID 16189514, 32296183]; MBIP (IntAct/BioGRID/HPRD) [PMID 16189514, 19060904, 25416956]; MBP (IntAct/BioGRID) [PMID 32296183]; MEAF6 (IntAct/BioGRID) [PMID 19060904, 25416956]; MFAP1 (IntAct/BioGRID) [PMID 32296183]; MIDN (IntAct/BioGRID) [PMID 32296183].
PLEKHF2 interacts with MOV10 (BioGRID) [PMID 22658674]; MPP4 (BioGRID) [PMID 32296183]; MRI1 (IntAct/BioGRID) [PMID 32296183]; NDUFA5 (IntAct/BioGRID) [PMID 32296183]; NFIA (IntAct/BioGRID) [PMID 32296183]; NONO (IntAct/BioGRID/HPRD) [PMID 16189514]; NPM1 (BioGRID) [PMID 32296183]; NPM2 (IntAct/BioGRID) [PMID 25416956, 32296183]; NSD2 (IntAct/BioGRID) [PMID 32296183]; NUDC (BioGRID) [PMID 35831314]; NUDT2 (IntAct/BioGRID) [PMID 32296183]; NUTM1 (BioGRID) [PMID 32296183]; P2RX7 (IntAct/BioGRID) [PMID 32296183]; PACSIN1 (IntAct/BioGRID) [PMID 32296183]; PAK1IP1 (IntAct/BioGRID) [PMID 32296183]; PDK4 (IntAct/BioGRID) [PMID 32296183]; PIK3R3 (IntAct/BioGRID) [PMID 32296183]; PML (BioGRID) [PMID 32296183]; PPCDC (IntAct/BioGRID) [PMID 32296183]; PPP1R18 (IntAct/BioGRID) [PMID 32296183]; PRDM14 (BioGRID) [PMID 21516116]; PRKAG1 (IntAct/BioGRID) [PMID 32296183]; PRKAR1A (IntAct/BioGRID/HPRD) [PMID 16189514, 19060904]; PRPSAP1 (IntAct/BioGRID/HPRD) [PMID 16189514]; PTPN3 (IntAct/BioGRID) [PMID 32296183].
PLEKHF2 interacts with PWWP2A (IntAct/BioGRID) [PMID 32296183]; RAB28 (IntAct/BioGRID) [PMID 32296183]; RAB41 (IntAct) [PMID 32296183]; RABAC1 (IntAct/BioGRID/HPRD) [PMID 16189514, 19060904]; RAD23A (BioGRID) [PMID 35831314]; RAD50 (BioGRID) [PMID 35831314]; RADX (IntAct/BioGRID) [PMID 21516116]; RARA (IntAct/BioGRID) [PMID 32296183]; RARS1 (BioGRID) [PMID 35831314]; RASGEF1B (IntAct/BioGRID) [PMID 32296183]; RGS10 (IntAct/BioGRID) [PMID 32296183]; RGS8 (IntAct/BioGRID) [PMID 32296183]; RPAP2 (IntAct/BioGRID) [PMID 32296183]; RPE (IntAct/BioGRID) [PMID 32296183]; RPRM (IntAct/BioGRID) [PMID 32296183]; RPS21 (IntAct/BioGRID) [PMID 32296183]; RSPO2 (IntAct/BioGRID) [PMID 25416956]; RTN1 (IntAct/BioGRID/HPRD) [PMID 16189514]; RTN3 (IntAct/BioGRID/HPRD) [PMID 16189514]; RTN4 (IntAct/BioGRID/HPRD) [PMID 16189514]; S100A1 (IntAct/BioGRID) [PMID 25416956]; S100A13 (IntAct/BioGRID) [PMID 25416956]; SAMD11 (IntAct/BioGRID) [PMID 32296183]; SCYL1 (IntAct/BioGRID) [PMID 32296183]; SEC14L4 (IntAct/BioGRID) [PMID 32296183].
PLEKHF2 interacts with SEPTIN2 (IntAct/BioGRID) [PMID 25416956]; SEPTIN5 (IntAct/BioGRID) [PMID 21516116]; SEPTIN6 (IntAct/BioGRID) [PMID 25416956]; SETBP1 (IntAct/BioGRID) [PMID 25416956, 32296183]; SFN (IntAct/BioGRID/HPRD) [PMID 16189514]; SHMT2 (BioGRID) [PMID 22658674]; SNRNP35 (IntAct/BioGRID) [PMID 32296183]; SOST (IntAct/BioGRID) [PMID 32296183]; SPATA24 (IntAct/BioGRID) [PMID 32296183]; SPEF1 (IntAct/BioGRID/HPRD) [PMID 16189514, 32296183]; SPON2 (IntAct/BioGRID) [PMID 32296183]; STAMBPL1 (IntAct/BioGRID) [PMID 32296183]; STK3 (IntAct) [PMID 32296183]; SWSAP1 (IntAct) [PMID 31665741]; SYT16 (IntAct/BioGRID) [PMID 32296183]; TBCEL (IntAct/BioGRID) [PMID 32296183]; TBX3 (BioGRID) [PMID 21516116]; TCAP (IntAct) [PMID 32296183]; TCEANC (IntAct/BioGRID) [PMID 32296183]; THAP10 (IntAct/BioGRID) [PMID 32296183]; THG1L (IntAct/BioGRID) [PMID 32296183]; THOC2 (IntAct/BioGRID) [PMID 26496610]; TNFAIP8 (IntAct/BioGRID) [PMID 21516116, 25416956]; TNFAIP8L1 (IntAct/BioGRID) [PMID 32296183]; TP53BP2 (BioGRID) [PMID 32296183].
PLEKHF2 interacts with TRAF6 (IntAct/BioGRID) [PMID 21516116, 25416956]; TRAM1L1 (IntAct/BioGRID) [PMID 32296183]; TRAPPC3 (IntAct/BioGRID) [PMID 25416956]; TRIAP1 (IntAct/BioGRID) [PMID 32296183]; TRIM22 (IntAct/BioGRID) [PMID 32296183]; TSC22D3 (IntAct/BioGRID/HPRD) [PMID 16189514]; TTC9C (IntAct/BioGRID) [PMID 32296183]; TXNL4B (IntAct/BioGRID) [PMID 25416956]; UBE2Z (IntAct/BioGRID/HPRD) [PMID 16189514, 32296183]; UGP2 (IntAct/BioGRID) [PMID 32296183]; USF1 (IntAct/BioGRID) [PMID 21516116]; XCR1 (IntAct/BioGRID) [PMID 32296183]; XRN2 (IntAct/BioGRID) [PMID 32296183]; YIF1A (IntAct/BioGRID) [PMID 32296183]; YWHAB (BioGRID) [PMID 35831314]; YY1 (IntAct/BioGRID) [PMID 32296183]; ZBTB6 (IntAct/BioGRID) [PMID 32296183]; ZDHHC24 (IntAct/BioGRID) [PMID 32296183]; ZFYVE26 (IntAct/BioGRID) [PMID 32296183]; ZNF165 (IntAct/BioGRID) [PMID 32296183]; ZNF250 (IntAct/BioGRID) [PMID 21516116, 25416956]; ZNF263 (IntAct/BioGRID/HPRD) [PMID 16189514]; ZNF398 (IntAct/BioGRID) [PMID 25416956]; ZNF439 (IntAct/BioGRID) [PMID 32296183]; ZNF581 (IntAct/BioGRID) [PMID 32296183].
PLEKHF2 interacts with ZRANB1 (BioGRID) [PMID 35944360].